Verapamil
Homo sapiens, Harmonizome dataset DrugBank Drug Targets

A racemate comprising equimolar amounts of dexverapamil and (S)-verapamil. An L-type calcium channel blocker of the phenylalkylamine class, it is used (particularly as the hydrochloride salt) in the treatment of hypertension, angina pectoris and cardiac arrhythmia, and as a preventive medication for migraine. (Chemical Entities of Biological Interest Ontology, CHEBI_9948)

Link: http://www.drugbank.ca/drugs/DB00661
Set type: drug
Association: protein-drug associations by manual literature curation
Measurement: association by literature curation

Genes (37):
ABCB1, ABCB11, ABCC1, ABCC10, ABCC2, ABCC3, ABCC4, ABCG2, CACNA1A, CACNA1B, CACNA1C, CACNA1D, CACNA1F, CACNA1G, CACNA1I, CACNA1S, CACNB1, CACNB2, CACNB3, CACNB4, CYP1A2, CYP2B6, CYP2C18, CYP2C19, CYP2C8,
CYP2C9, CYP3A5, CYP3A7, KCNH2, KCNJ11, SCN5A, SLC22A1, SLC22A4, SLC22A5, SLC6A4, SLCO1A2, SLCO1B1
